# Anoxia

Organism: Homo sapiens
Source: miEAA, miRWalk Diseases mature

microRNAs (24):
- hsa-miR-107
- hsa-miR-155-5p
- hsa-miR-15b-5p
- hsa-miR-16-5p
- hsa-miR-195-5p
- hsa-miR-199a-5p
- hsa-miR-205-5p
- hsa-miR-20a-5p
- hsa-miR-20b-5p
- hsa-miR-21-5p
- hsa-miR-210-3p
- hsa-miR-224-5p
- hsa-miR-29a-3p
- hsa-miR-29b-3p
- hsa-miR-29c-3p
- hsa-miR-335-5p
- hsa-miR-372-3p
- hsa-miR-373-3p
- hsa-miR-424-5p
- hsa-miR-491-5p
- hsa-miR-503-5p
- hsa-miR-519c-3p
- hsa-miR-93-5p
- hsa-miR-98-5p
